microRNA set: regulation of hepatocyte growth factor receptor signaling pathway (GO:1902202)
Species: Mus musculus
Database: miEAA, GO Annotations indirect mature

microRNAs (13):
mmu-miR-10a-5p, mmu-miR-10b-5p, mmu-miR-1195, mmu-miR-290a-5p, mmu-miR-292a-5p, mmu-miR-3082-5p, mmu-miR-3089-5p, mmu-miR-339-5p, mmu-miR-467f, mmu-miR-665-3p, mmu-miR-669m-3p, mmu-miR-706, mmu-miR-804
